# NONMMUG022982

Organism: Mus musculus
Source: miEAA, NPInter mature

microRNAs (14):
- mmu-miR-140-5p
- mmu-miR-141-3p
- mmu-miR-146b-5p
- mmu-miR-186-5p
- mmu-miR-193a-3p
- mmu-miR-193b-3p
- mmu-miR-216b-5p
- mmu-miR-302c-3p
- mmu-miR-328-3p
- mmu-miR-493-3p
- mmu-miR-6339
- mmu-miR-6395
- mmu-miR-802-5p
- mmu-miR-876-5p
